calcium ion import (GO:0070509)
Caenorhabditis elegans, WormEnrichr library Coexpression Predicted GO Biological Process 2018

Set type: genes predicted for the term from their co-expression with genes already linked to it

Genes (200):
aat-5 abts-3 ace-2 acy-1 acy-3 aex-3 amt-3 apa-2 atgp-1 avr-14 avr-15 B0198.3 bug-1 C24A8.6 cab-1 camt-1 cca-1 ccb-1 ccch-1 cccp-1 cdk-14 cdka-1 ceh-18 cfi-1 cha-1
che-12 che-3 ckr-2 clip-1 cmk-1 cpna-1 cpna-5 daf-5 deb-1 dep-1 dgk-1 dlk-1 dop-1 dop-2 dop-5 dyc-1 dyn-1 dys-1 eat-4 egl-10 egl-15 egl-19 egl-2 egl-44 egl-8
exc-5 exc-7 F10E7.9 F21D12.3 F43B10.1 F54D1.6 feh-1 frm-3 gap-1 gar-1 gar-2 gar-3 gbb-1 gbb-2 gcy-28 glc-3 gnrr-4 gpa-3 gpa-7 gpb-1 gpcp-1 grk-2 hda-4 hif-1 hlh-30
ida-1 ist-1 jac-1 jnk-1 jph-1 K09E9.4 kcc-2 kin-1 kin-2 kin-29 kin-36 klc-2 lad-2 let-756 lgc-39 lgc-50 lgc-56 lin-14 lin-2 lin-59 madd-4 madf-9 marc-5 mca-2 mca-3
mec-1 mef-2 mgl-2 mgl-3 mlk-1 mrp-1 mrp-2 myo-1 nca-2 ncr-1 ncx-4 nep-2 nhl-1 nhr-3 nhr-6 nkb-1 nlg-1 nlp-14 olrn-1 pat-12 pat-2 pck-1 pde-1 pde-3 pde-4
pde-6 pdfr-1 pkc-1 plc-1 plx-2 prdh-1 ptl-1 ptp-3 qui-1 rab-3 rbc-1 rbf-1 rig-6 rimb-1 rpm-1 sad-1 saeg-1 scd-2 sem-4 shn-1 slo-1 slo-2 sma-9 snf-11 soc-2
syd-1 syg-1 tag-180 tat-2 tax-6 tbc-16 tmc-1 tom-1 tpa-1 trk-1 trp-1 trp-2 tub-2 twk-17 twk-39 twk-7 twk-8 ubc-17 unc-10 unc-103 unc-104 unc-13 unc-14 unc-16 unc-18
unc-2 unc-31 unc-36 unc-41 unc-43 unc-44 unc-49 unc-51 unc-53 unc-58 unc-64 unc-68 unc-7 unc-70 unc-73 unc-77 unc-79 unc-80 unc-82 unc-83 unc-9 vhp-1 ZC190.4 zfh-2 zoo-1
